Set: GOBP_OVULATION_CYCLE
Species: Mus musculus
Database: MSigDB 2026.2.Mm, GO biological process
Description: ovulation cycle
Exact source: GO:0042698

Members (87):
Inhba, Egr1, Casp3, Oas1d, Scaper, Nhlh2, Mdk, Ncoa1, Afp, Sirt1, Slit3, Slit2, Adrm1, Nrip1, Ptn, Mstn, Gm28040, Retn, Pgr, Ptprn, Myh9, Stat5a, Ereg, Stat5b, Mmp19,
Amh, Sohlh2, Zp3, Car2, Esr2, Agt, Src, Runx1, Tyro3, Cckbr, Egfr, Schip1, Fshr, Has2, Ptger4, Gdf9, Hspa8, Gpr149, Plekha1, Bmpr1b, Has1, Gas2, Erbb2, Fancb, Gdf10,
Gabrb1, Pdgfra, Mmp2, Esr1, Nppc, Npy5r, Npr2, Pde4d, Lep, Chrna7, Ptx3, Lhcgr, Adamts1, Sgpl1, Nr5a2, Foxo3, Fshb, Notch1, Nr5a1, Arrb2, Fzd4, Gnrh1, Igf1r, Casp2, Edn2,
Serpinf1, Axl, Mfn2, Pla2g4a, Pcna, Oprk1, Zfp830, Arrb1, Adnp, Grk2, Nos3, Tnfaip6
